Pathway: calcineurin signaling pathway
Species: Homo sapiens
Database: Rat Genome Database Pathway Ontology annotations
Description: Calcineurin - a calcium/calmodulin dependent serine/threonine phosphatase - plays important regulatory roles in cardiac muscle growth and differentiation, memory processes and apoptosis.
Identifier: PW:0000315
Parent terms: is a calcium/calmodulin dependent signaling pathway; is a serine/threonine-specific phosphatase mediated signaling pathway
Evidence codes: ISO sequence orthology; TAS traceable author statement

Genes annotated directly (9):
- RCAN1 (regulator of calcineurin 1): ISO PMID:16415348
- NFATC3 (nuclear factor of activated T cells 3): TAS PMID:15336966
- PPP3CB (protein phosphatase 3 catalytic subunit beta): TAS PMID:15336966
- NFATC4 (nuclear factor of activated T cells 4): TAS PMID:15336966
- PPP3R2 (protein phosphatase 3 regulatory subunit B, beta): TAS PMID:15336966
- PPP3CC (protein phosphatase 3 catalytic subunit gamma): TAS PMID:15336966
- PPP3R1 (protein phosphatase 3 regulatory subunit B, alpha): TAS PMID:15336966
- PPP3CA (protein phosphatase 3 catalytic subunit alpha): TAS PMID:15336966
- NFATC2 (nuclear factor of activated T cells 2): TAS PMID:15336966
